# RNA phosphodiester bond hydrolysis endonucleolytic

Organism: Mus musculus
Source: miEAA, miRPathDB GO Biological process mature

microRNAs (4):
- mmu-miR-33-5p
- mmu-miR-1a-3p
- mmu-miR-206-3p
- mmu-miR-222-3p
